LINC00942
Homo sapiens, Enrichr library lncHUB lncRNA Co-Expression

Set type: genes whose expression correlates most with the named gene across public RNA-seq samples
Resource: https://amp.pharm.mssm.edu/lnchub/

Genes (100):
HTATIP2 ME1 TP63 TXN MSRB1 ASPH JAKMIP3 MGST1 CYP4F3 UGT1A1 ZSCAN31 GSR TRIM16 CEP20 ALDH3A1 CCDC190 ADAM17 TKT PSMD14 NSUN3 TGIF2-RAB5IF UGT1A5 ABCC5 TXNRD1 CYP4F11
PGD GCLM TSKU NR0B1 OSGIN1 AKR1C2 TFRC IKBKG UGT1A7 G6PD ZNF280C PANX2 RBM19 AKR1C3 ADAM23 UGT1A8 UGT1A4 AKR1B15 UGT1A3 AKR1B10 GCLC ZNF746 UGT1A6 PSMD2 SLC22A12
ADH7 ALDH1A1 MAFG COA6 ABCA4 AKR1C1 CBR1 WNT5A CBR3 PTGR1 CBX2 TALDO1 FTL TRIM16L ABCC1 NAMPT GPX2 CABYR SOST SELENOI KYNU UGT1A9 ABCC2 ABCB6 NKX1-2
ATG9A PRDX1 RIT1 ACKR3 CES1 SCN9A TMTC3 NQO1 KIAA0319 SLC7A11 PSMD11 CLVS1 DNTTIP2 SLC47A2 UGT1A10 RNF217 ABHD4 SRXN1 PCYT1A MMACHC ASF1A CREG1 RAB5IF GPC1 PTDSS1
